# bZIP68 binding targets (part 1 of 2)

Organism: Arabidopsis thaliana
Source: Plant Cistrome DAP-seq (O'Malley et al. 2016)
Assay: DAP-seq on native, methylated leaf genomic DNA
Peaks: 9044
Target rule: peak summit from 1,000 bp upstream to 200 bp downstream of the gene start

Genes with a peak near their start (3767):
AT1G35250, AT3G57570, ATSK12, AT1G75740, AT1G78910, BCAT-2, AT3G51000, IPK1, AT1G80570, CAB2, AT5G16110, AT5G10400, MUR3, CNI1, AT3G55840, SULTR3;1, RPS2, AT3G25400, CDF3, AT1G20170, SBE2.1, AT2G44390, AT3G10330, PP2-A15, AT2G41790,
AT2G44770, AT1G66130, AT3G13880, AT1G51355, AT4G14620, AT3G02430, AT2G17960, AT1G12630, PDIL2-2, AT3G62097, AT4G33980, HTA12, AT1G52855, AT5G49120, AT4G26255, AT1G75810, AT5G61510, CYP79C1, VHA-A2, AT2G12935, AT1G48120, scpl31, ACYB-2, AT4G26450, AT3G27025,
TIM10, AT5G48320, MCM8, AT4G27530, EXPA16, AT4G02555, PIRL1, LBD18, AT2G38920, AT5G52547, AT3G15250, AT1G02074, MEE18, AT4G09850, NAC069, AT5G50890, SEC61 BETA, AT4G27510, AT1G70950, AT2G36930, AT1G28020, AT4G30250, AT1G34040, DER1, AT5G42680,
AT3G19085, TZP, PSBTN, AT5G39570, FD4, APE1, AT3G13980, AGP9, LPA1, GAMMA-VPE, SEP2, AT1G80610, SEN1, RABA2D, AT5G02220, ALDH2C4, TRP1, AT2G25430, YSL5, AT5G54540, AT4G39050, SSP4b, AT1G22850, AT2G32415, HEC1,
AT5G10410, AT5G61670, UMAMIT9, AT5G66985, AT5G63085, EPS1, AT1G21680, bZIP, UXS5, AT2G01422, AT3G15670, CRR21, AT2G29710, AT4G32105, WIP2, GRXS13, ATTPPA, AT3G62060, AT1G19330, AT5G65300, AT1G18460, AT3G22100, AT2G45910, AT3G27809, AT5G06750,
AT2G25330, AT1G73885, AT1G62305, AT1G12030, LHCB2.2, AT5G10504, FUT3, MSH4, DDL, AT1G33612, ETP1, AT1G10150, AT5G20165, AT3G11770, CAX3, DFR, PDAT, AT1G03810, AT1G18900, AT5G22190, FSD1, TMAC2, AT5G57650, AT1G25422, AT1G48860,
AT1G68440, AT2G39870, FAD6, PAO3, AT3G53850, AT4G27657, AT2G39270, AT4G18150, AT1G64470, PREP1, GTL1, AT5G65260, MYB47, AT4G06688, CLC-E, AT5G66810, AT3G45830, AK-HSDH II, AT1G14490, AT4G31170, AT2G43390, PETE1, AT2G28990, AT2G45630, IDH-V,
AT1G18770, GTE8, EXL4, PRA1.F1, PQL3, WIP1, AT1G50575, AT4G22217, AT3G17365, AT5G64880, RIBA3, TLP18.3, AT1G74840, AtS40-3, TRM6, CAM3, NAC2, AT5G55360, AT2G24410, UBC17, ABCG38, AT2G27340, AT5G22170, AT5G03140, AT2G24617,
MAPKKK16, EMB1968, AT2G39980, AT4G02005, EXPA9, AT1G52600, PHB5, AT1G04560, AT5G61820, AT3G19274, GH9A1, AHG1, SFH12, AT3G61826, GTE3, BIM2, AT1G32410, AT5G43550, AT3G02390, AT4G02370, TPPG, AT3G30460, ENDO5, AT2G34950, AT5G27470,
CYCP2;1, CLE42, POD1, AT3G12320, AT3G63040, UBP15, AT1G78280, AT4G31510, AT3G19030, AT2G32320, AT2G30945, AT1G26270, AT1G47400, NAC025, HMGA, AT1G29180, AT5G48610, AT3G49051, AT5G22450, AT1G48830, AT4G22730, AT5G10770, AT5G01350, AT4G33540, UGT85A3,
AT1G07590, SNRK2.3, AT1G18940, HHP2, ARR9, PSI-P, AT1G63880, MKK10, AT1G13820, AT3G13670, ATP-PRT2, AT1G74450, AT1G11145, RLP16, AT5G40500, AT4G15620, AT3G04820, AT5G03330, AT1G01940, AT2G37585, AT3G51540, AT5G35660, MGH3, AT3G42725, AT5G33421,
AT3G55930, AT3G58450, PBS2, SD3, CIPK15, EOL1, GBF1, AT5G02160, PMAT1, AT1G72020, GATL2, AT1G30430, MCM10, PCAP1, AT1G56500, AT5G15910, PUB19, TUA2, ABCB28, AT1G04778, WIP3, AT1G02040, AT2G12190, AT5G27460, AT2G13450,
GEA6, AT3G17680, KCS2, ERD2, TAT7, ERO1, BAG2, AT1G27670, POP2, AT4G40065, AT1G79420, PSBP-1, AT2G42885, AT5G14470, AT5G58400, AT5G02021, GA3OX2, AT5G66053, PRK, HVA22B, AT3G56920, AT1G78790, PRR9, AT4G15470, SULTR1;2,
AT3G59670, XRCC4, AT2G46630, PTAC2, AT4G10970, AT5G64970, AT4G16190, AT5G39730, AT2G41250, AT4G30780, AT5G63300, AT1G16630, AT2G41710, AT4G31150, SNOR37-2, AT1G21050, IQD5, CRF3, AT5G45630, NOL, AT1G04500, AT1G75600, CDT1A, AT3G11780, AT2G01080,
AT5G05400, CHI, GPAT7, RECA2, AT3G50850, ATG2, AT4G18590, PRR3, ARLA1C, AT2G21040, HPR, AT2G23390, NYC1, OTLD1, GolS1, CKL6, ZIP10, AT5G15510, DWF5, TCP11, MIPS3, SUC1, BRU6, AT4G40070, ERS,
KICP-02, AT5G35380, ICK1, AFP3, iqd32, TTL, AT1G20070, AT1G27050, AT1G52618, AT5G09940, AT5G17670, ORC2, AT3G56050, CRN, ASG3, AT4G01865, AT3G16750, SKIP16, AT5G15175, TRX-M4, FD1, TUA4, CIPK13, HSL1, NTMC2T6.2,
TRFL6, AT4G32950, LEA4-5, AT5G29560, AT2G16245, DAU2, GH9B16, TAF11b, VAD1, CRL, AT1G12120, NAC047, AT1G74320, LCAT3, AT1G03520, AT5G63190, ABCB23, TRFL4, AT5G55660, AT3G49796, AT1G70949, AT4G29103, AT5G46013, AT2G32220, AT5G05210,
MT2B, AT2G15695, AT4G13245, AT3G19035, P58IPK, MIR158a, EIF4A-2, AT2G01920, AT1G80555, AT3G11590, RMA1, AT5G40660, AT1G63860, EMB3147, SIP2, AT4G32330, AT3G24840, NUDT16, AT3G29033, AT4G12170, AT3G54910, CSD1, AT2G38840, AT5G11560, SKIP2,
PDV1, RALFL19, AT5G15853, AT4G11910, AT1G48953, AT4G36245, VAMP712, AGL44, AT3G09480, AT2G21830, AT3G13040, IRX14, AT5G64850, PUB29, AT2G42660, TIR1, UGT73B4, AT1G22767, AT3G47020, MIR165a, AT5G58620, AT5G11420, AT4G37895, AT4G13530, AT1G69480,
BT1, AT5G63380, AGP1, TPS11, SBH1, TOM3, AT3G05193, AT3G54000, AT5G04920, AT5G18430, AT5G52430, CLA1, DREB1A, AT2G34990, PABN1, AT3G20820, AT4G20760, AT2G32020, GAMMA-H2AX, AT1G19680, AT3G08650, BBX29, NUC-L1, AT5G15190, AT3G59200,
TPPH, AT1G19140, AT5G66010, AT5G14710, DDB2, AT1G30660, AT1G22750, MYB107, AT5G58720, AT3G18420, AT5G44060, AT2G13510, AT3G62970, AT1G24580, AT3G56300, AT1G34340, MCC1, AT2G24420, AT1G12570, AT4G38700, AT5G45200, HB17, AT3G51730, AT5G55505, MYB19,
UPF3, UNE5, ARP5, HRD, AT3G12150, AT3G11800, LHT7, AT1G15140, AT5G17460, AT3G11415, AT1G19970, FAR8, BCDH BETA1, ACR6, AT2G15690, cPT4, AT4G26630, PYL7, AT5G66650, FBS3, AT2G37190, AT2G22155, AT2G31820, AT2G18540, RBCS1A,
AT3G58980, AT2G43540, AT5G24060, RUP1, AT4G03827, AT3G62160, AtMT4b, ZKT, AT4G14900, AT1G22930, AT5G61190, GUT1, AT1G77145, AER, RABA2c, AT3G53365, AT1G72410, AT4G13840, AT4G39420, NAMT1, AT2G19210, AT2G31130, AT1G26930, MPC, AT5G64180,
AT3G17770, EMB2453, EIF4B2, GLYI4, UGT87A2, AT4G39838, AT5G16460, AT3G53380, AT4G14260, AT5G67170, ZAT, AT5G38510, AT1G74780, SAH7, AT5G42960, AT4G19420, AT2G39260, AT5G41050, AT3G03440, AT1G21940, AT3G27250, VTI1B, SCPL49, RABG3E, AT5G18920,
AT3G02960, HIRA, AT2G27590, DNF, ATSPO11-1, SIB2, ATTPS6, GH3.1, AT3G54366, AT5G10990, RRP41, ERF15, AT1G12423, NET2C, AUR3, AT2G16890, AT4G32290, ABA1, AT4G16745, AT2G25530, DGD1, AT3G56370, AT1G73170, AT1G16560, DGK1,
AT1G09520, AT1G27000, AT4G03340, MES8, AT4G09060, AT3G15450, PSAH-1, AT1G14642, AT5G22820, AT1G72100, AT1G78020, KLCR2, AT4G16490, AT5G56190, AT3G45730, AT5G14450, AT1G79150, AT1G50000, AT1G17615, AT1G44080, CYP96A11, GRF8, DIN4, AT2G35260, NET3A,
UNE11, AT3G61670, AT5G02970, AT5G05330, AT3G46450, AT5G61997, AT4G11320, BZR1, AT5G54585, AT2G06908, AT2G29070, NUDT2, AT1G75730, RLP1, COL4, AT3G56320, AT2G01554, AT5G14260, AT3G07480, AT4G13400, AT3G46020, ABCB21, AT3G02468, UGT71C4, SDG11,
BOA, AT2G03740, GH3.3, AT3G53402, AT1G09483, AT2G29590, RABA1c, AT3G03180, ST4B, AT3G01572, NDB3, AT3G18570, AT2G43480, TBL2, AT1G75170, AT1G07500, AT5G11620, AT1G77810, AT3G27470, GPX8, TBL22, AT2G22080, AT4G26240, AT5G49560, AT5G21940,
TCH3, AT5G19300, AT3G05430, AT1G09600, AT5G39240, VPS46.2, AT5G44040, AT4G04650, EMB3126, BGLU43, ARP8, AT1G09480, DUF4, STY46, AT1G50732, CAM2, AT1G76878, PMSR4, AS1, FRS11, NdhO, AT3G21460, AT3G42150, TIC, AT2G05765,
EDA36, AT1G19660, HTB9, AT3G56810, AT1G07280, TH1, AT2G34620, SKP2A, HEMA2, AT3G21781, AT4G00990, AT2G40120, emb1703, DHDPS1, RLP26, SLK2, CPA, ATAF2, AT3G01570, AT4G40085, ORA47, ATS3, PSAN, MIOX2, RVE1,
AT5G16120, ELF7, TSPO, AT2G35795, A/N-InvB, SWEET14, HINT4, AT4G12700, HVA22E, AT1G20691, WNK4, AT5G40945, AT3G54804, AT1G76440, IRX9-L, AT3G49140, MYB77, AT1G80230, YLS5, AT5G49320, RAB6A, AT5G59740, AT5G47180, UNE18, AT5G61100,
CNX1, AT4G25660, AT3G22440, AT3G59765, AT5G01200, AT5G59260, NAC004, CRR41, AT2G44300, AT5G14440, AT3G47160, RLP31, AT2G27420, AT3G58140, AT5G58100, IPK2a, AT1G28680, AT3G15548, CLPP5, HOG1, AT2G23200, AT2G33180, AT4G19800, AT1G15045, ARA-2,
AT5G06970, CW9, AT5G16810, ENODL16, AT4G29590, HAOX1, KIN2, PEX10, AT1G11880, PP2A, AT4G29600, GSTF8, DGR1, AT1G01490, AT1G74448, AT4G39952, PEX12, AT3G56290, AT2G41190, MYB12, AT1G56220, AT1G15470, AT2G30820, DJ1B, MIR168b,
AT4G18815, AT4G33467, AT3G49650, AT5G39090, AT4G19140, SIRANBP, ACBP1, G2484-1, AT5G44590, AT5G59480, AT3G16117, PDC2, AT5G11280, BUB3.1, GR1, MIR172b, AT1G05785, ELF4-L1, SBPASE, AT1G18310, AT3G58640, APK2B, FUT4, RAP2.9, AT1G31410,
AT1G42440, CRT1b, KIN1, AOC3, TAF14, AT2G40310, AGL21, AT5G34870, AT4G24204, AT2G27330, AT3G18860, AT2G48030, NTF2A, PSBX, AT3G51360, ERD10, AT4G30630, BBX10, AT1G47980, AT2G20270, AT4G32480, AT1G22510, AGO1, AT5G19110, AT3G28310,
AT3G06590, AT5G40670, AT4G17100, COL5, AT2G46787, ORA59, SKP2B, AT3G59052, SAMDC, AT2G24130, LPPgamma, WRKY51, AT1G80850, AT2G21960, SYP43, GSTL3, AT4G14622, VIM1, AT4G37420, RPL3P, AT1G56180, AT3G07470, OXS2, AT5G66520, AT4G11985,
AT1G80120, ETC1, AT1G72800, AT3G53470, AT5G12940, CBF2, APO3, NF-YC9, ATGSTF13, NCED9, ZR3, AT4G38940, AT5G50136, AT4G23490, AT5G01610, ATERDJ3A, NFC5, AAE13, AT1G27480, AT5G01320, THA1, BRCA2B, AT4G10080, DAW1, FH6,
AT4G17765, NF-YC2, AT2G37650, HIT3, ATCSA-1, OLEO1, AT2G17670, AT3G06750, AT3G04830, EGY2, AT3G19895, AT4G11730, AT3G61960, AT3G10680, RGF6, AT2G21030, AT2G30000, AT5G49700, NDA1, RTFL6, STY17, AAP7, UBP13, AT1G19880, AT5G63640,
AT3G17500, AT5G57230, AT3G12970, AT1G20970, AT4G21310, MRH1, AT5G49138, CRF6, COR15A, AT1G61780, GolS10, AT2G31940, AT4G22240, NAP7, AT1G27470, AT3G45310, AT4G27720, AT5G10390, AT3G22968, SAG20, AT3G10595, AT5G12340, RD20, HMGB6, AT4G02690,
AT5G52950, NTL8, OS9, AT3G19650, AT1G08180, UCP3, AT1G71210, Tic62, GolS2, SHV3, AT3G61420, PI4K GAMMA 7, AT5G33390, AT2G20250, AT3G28320, AT4G09630, MIR408, AT1G56145, AT1G64618, AT3G28690, BUG22, AT5G55180, ATCAD4, LACS8, AT5G61830,
HEME2, AT4G14740, ATLP-1, GRP2B, SHOC1, AT4G25580, AT2G04190, AT2G30150, AT1G76240, AT1G21440, ADH1, AT4G08876, AT5G27238, XTH10, AT3G02420, FER1, AT1G09750, HDG12, AT4G29610, AT5G66660, AT1G55160, AT5G58160, AT1G53560, AT4G28703, AIG2L,
AT4G27840, NAC024, H2AXA, AT5G01260, AT1G72510, SCRL1, LHCB5, GLCAK, AT1G69800, AT4G30500, AT4G39615, GUN5, IMD2, AT3G61690, YUC8, AT3G48830, LAP6, AT2G45590, AT3G54360, AT3G02315, AT1G07175, AGL41, AT5G23330, AT3G29075, AT1G62420,
FMO GS-OX4, HUB2, AT5G28160, AT1G32460, HAE, AT4G29905, AT1G23880, AT5G18180, AT3G08780, AT2G34590, AT5G41170, MEE31, PGP1, AT1G71710, AT2G17850, MYB117, AT2G30766, TET3, AT3G14870, AT5G36210, AT2G01580, AT2G37480, AT3G20300, DUF6, PLP3a,
PUB9, AT1G16850, AT5G04250, AT1G78250, LHCA1, AT1G18320, AT5G22580, CAD5, AT3G13740, AT1G50440, LCR60, CLH1, SLD1, AUG6, AT5G23280, AT3G49440, ABCC5, AMT1;1, GH9A3, AT1G15290, AT4G31310, FUS9, AT3G10750, AT3G09140, AT1G18360,
CHY1, AT1G14010, CLC-B, ATH13, AT1G74929, AT4G31270, AT3G49220, LDOX, AT3G15550, PLAT1, ZFWD1, AT3G61290, UTR1, AT3G03626, MIR825, NAC023, AT5G16375, AT3G03320, KCO5, AT5G24980, MAPKKK17, POR C, AT5G15180, MKP2, ABCI20,
CRR3, AT1G52990, AT5G21110, AT3G32896, AT3G16851, AT4G30830, MEF20, AT4G37380, RAB8C, RAD23C, SPX1, AT5G08430, ANTR2, ATBETAFRUCT4, SDH2-1, ITPK1, AGD7, SCAMP2, ABCF5, AT2G44304, RBL, AT4G07408, AT4G14270, AT1G08170, AT2G03110,
AT3G59470, AT1G01710, TPPF, ABCB3, MCCA, AT4G08868, AT1G72030, AT1G67310, SHD, AT2G47740, AT1G18773, AT3G24190, SVR3, SPHK1, AT1G55140, AT5G22470, GRP2, AT1G67480, AT1G76020, MHK, MIPS1, YLMG2, AT2G42970, TRFL1, AT2G19790,
RTFL17, CRK3, FLC, AT5G58090, AT1G09812, AT4G36600, AT59, RIBA2, AT2G41312, AT1G73130, AT5G01670, AT5G41774, AT4G15120, AT3G21320, HB-7, FBA1, AT1G64065, RH20, AT1G14940, SRF2, AT1G03290, AT3G60090, AT3G03620, AT1G20230, CESA1,
AT5G40800, AT5G37710, HON5, AT3G56600, ACR1, AT5G03990, AT3G27210, AT2G30810, AT2G20780, AT5G06755, AT3G24780, AT1G25570, AT4G11355, PDIL1-6, AT2G47640, PARC6, AT4G37240, AT1G20180, ALDH5F1, PRIN2, AT1G22320, AT3G18360, AT2G42950, NUDT21, DREB2A,
BOR4, AT1G70590, AT4G13500, HMGB2, AT5G24155, AT5G58150, DTA2, AT4G17540, AT3G46904, AT5G52070, AT4G12130, TBP2, AT1G19000, AT2G21820, AT3G51990, AT3G55640, ACA.l, HSA32, GRP5, AT1G16790, AT5G43535, G4, AT1G27930, AT2G13720, AT4G02110,
AT3G09670, SHY2, AT1G01840, AT3G09470, AT2G22180, TAPX, ELF3, AT1G53935, AT5G55565, AT1G20940, AT5G49100, AGL91, AT2G37980, LOX3, AT1G11480, AT3G49540, AT4G10740, AT4G19190, LBD31, AT1G52510, AT3G52060, WRKY2, AT1G12451, NUDX19, NHX3,
AT4G05070, AT4G05475, AT3G56750, ANNAT1, PDIL1-3, CYP81D4, AT5G42610, ETFBETA, MIR420, AT3G49307, NPR3, AT4G35080, CYP97A3, AT2G35880, AT1G67856, AT3G56350, KUP3, AT2G24360, AT3G15090, AT5G35100, BOR5, EDA4, LEJ2, AT1G20225, SEX4,
HVA22K, smB, RLP14, AT5G65370, AT3G08960, PEX22, AT5G66052, NS1, AT1G77220, AT3G21140, AT4G14315, AT2G25460, LTP12, ARO2, AT3G51530, AT4G33550, AT5G65130, CIP1, AT2G31800, WRKY54, AT2G37290, THH1, AT5G54760, AT3G06670, AT5G46380,
AT3G62422, ABCG1, AT4G38060, AT3G54440, AT4G26810, TTG2, BPS1, AT1G76290, AT5G19390, NAD-ME2, AT3G53040, AT4G16540, PYRB, AT5G45660, DEAR2, AT5G28620, G3Pp4, IMPA-6, NF-YA1, AT1G14120, AT2G23120, AT5G03285, LTP4, MES9, AT5G17795,
AT3G58060, AT2G16676, HMGB4, NAC012, SAC8, AT5G59080, AT3G07150, AT4G38810, AT3G13130, AT5G17262, AT4G20690, UGT78D2, AT4G27930, LIL3:2, AT1G03030, AT3G44190, CPK15, AT4G36700, AT2G17500, AT4G39360, DOF4.7, AT5G47190, CSY3, XTH7, DHDPS2,
PP2CG1, MIR159a, PSY1, LEA14, WOX5, AT4G01880, AT1G16810, FBH3, AT5G46670, WRKY28, SS3, AT4G03610, AT2G28200, PLP3b, AT4G12432, LHCB2.3, AT4G09620, AT4G03100, AT5G07170, AT4G03020, AT1G24420, PDX1.2, AT3G52220, AT1G73875, AT2G03810,
HSFA8, MPK20, AtRZ-1c, ABCB24, AT1G23200, PGAZAT, XT2, AT2G36630, TIN1, AT1G65830, AT1G11020, AT2G04865, AT4G23620, AGP2, AT4G30620, AT1G18270, ETG1, AT3G55573, AT2G37810, AT1G67792, AT1G53163, AT1G03260, EDL3, SGR2, AT1G07050,
AT5G65120, IPMI2, ALPHA-VPE, NF-YB2, AT2G45300, UTR3, AT1G75210, AT1G25400, PAHX, GCL2, AT5G04000, AT4G29390, AT3G04040, PHS1, AT3G15220, PRA8, AT1G52905, AT4G32750, CYP71B31, PAO2, ARPC3, AT5G52280, AT3G50990, AT3G01880, AT3G25880,
AT4G29620, AT3G09690, AT5G10580, AT5G58570, ICME-LIKE2, AT4G29440, AT3G61825, AT5G22550, AT1G72760, AT4G00700, A/N-InvC, PIPK10, ATG18B, RAP2.6, AT5G43400, CIPK16, MTACP-1, AT1G65720, AT3G19540, PDIL2-3, CRU3, AT4G20700, AT5G59960, RGP1, AHL18,
AT1G47970, AQI, AT4G32760, PIRL9, AT1G20270, p24delta5, TROL, AT1G10990, TES, AT1G72820, IKU1, AT2G38820, AT5G18630, AAE3, PRA1.A1, WRKY39, AT2G21720, AT1G29310, AT4G00090, AT1G79529, LHY, AT1G11700, AT1G74290, AT5G18460, AT4G16630,
AT1G70280, AT1G26790, AT1G04290, AGT3, AT2G38465, UGE1, MRL1, AT4G09890, AT3G52670, AT3G57540, AT1G07030, UGT78D3, AT2G40420, AT1G21975, SYN2, ORG1, AT4G12690, AFP2, AT5G49280, AT5G62420, AT3G51200, AT5G02570, INT1, AGL71, AT5G06220,
NUDX14, AT3G15430, AT1G73580, AT5G47420, AT5G57100, AT1G14040, SUVH9, AT1G35780, AT3G15251, PORB, CBF1, AT2G24550, DSI-1VOC, AT2G37870, ATTRX4, TET2, AT1G20816, AT4G01328, AT2G34330, AT3G10250, AT2G24440, AT4G39700, cPT1, AT2G20790, AT4G11175,
AT1G23830, HSP101, AT1G31790, BCE2, AT3G53294, AT2G38480, EDA6, AT5G65360, AT5G61940, AT1G64255, PRMT7, AT5G05965, AGO3, AT3G26910, HTB2, AT1G76185, AT1G75770, AT1G57540, OCT3, AT3G01890, APS1, AT2G36940, ACR12, AT1G48750, AT3G09405,
PLAT2, AT3G14330, PTI1-4, AT5G64710, AT5G15420, AT3G18170, PIP5K6, AT4G00695, U3D, AT5G48340, PHT4;2, AT1G45110, AT5G65290, ACR9, AT5G47550, AT2G21360, UKL3, RTFL15, PP2-B15, EDA8, AT5G59330, BAG1, SCO1, AT1G30130, AT5G10070,
UGT75B1, AT1G63240, AT5G04885, PLL5, AT2G47710, AT1G27700, AT2G46850, CSTF77, AT1G64020, TBL41, TBL36, ATP3, AT5G65990, IAA30, AT1G03270, GLX1, AT3G22090, AT5G59680, AT3G09550, AT4G08330, XTH9, AT1G15830, ftsh10, PID, UBC32,
AT3G19890, AT3G29305, MIR169g, AT3G58200, AT5G60630, TRM5, AT3G01850, MS5, ACHT5, AT5G49555, AT2G09970, BAG7, AT1G60200, SWI1, AT2G40640, ALY1, AT4G33560, WRKY36, AGT, AT2G22600, ERF4, AT3G02400, AT2G46550, AT3G08670, MIR777,
PHR1, AT5G15845, GSTU9, PEX11D, STP14, AT5G51150, CHR4, GBF3, AT5G06480, AT1G28280, IRE1A, WNK3, TPPE, BZIP25, AT1G08890, AT2G31271, PYR4, AT5G07760, AT2G46520, AT4G18220, AT1G73390, MDAR1, CYP71A15, ATOEP16-2, SLK1,
dNK, AIRP2, EXPA2, RPL27, AT3G03170, AT5G19970, LHCB4.1, NHD1, AT5G57655, CGLD27, AT5G17660, AT3G60510, TKL, BBX19, BRCA2(IV), DGR2, NUFIP, RAB1C, TIP3;1, ATB' BETA, PYL12, AT3G07260, BLOS2, AT1G09460, MIR847,
RANGAP1, ENODL11, AT4G16650, AT3G50651, ACD1, AT1G70650, AT4G09432, ckl4, AT3G17250, GRF3, NAC102, AT1G70480, HCA2, AT1G05510, PSRP5, AT3G26440, AAE17, AT5G45790, AFP1, GR-RBP2, AT3G50380, AT5G21222, AT3G22250, SK21, SCL8,
AT3G50751, AT2G19310, AT1G53600, UGT75B2, AT1G55265, AT2G01600, AT2G45820, EXL2, PSB27, ALDH6B2, AT3G63340, AT5G35450, AT5G41780, AT4G24760, TRFL2, AT3G18950, AT5G57610, AT3G43110, PRR5, AT4G35710, GAPCP-2, CYP81H1, AT5G55135, CAT7, AT5G20190,
CSP3, PSBR, SNRK2.7, ADF3, AT2G18193, Cpn60beta3, AT2G23118, AT1G54840, AT1G78140, IMPL2, AT2G35250, AT3G56360, AT3G15640, UBQ11, MGT10, ZIF1, AT1G19230, AT1G16515, AT3G58320, OEP6, AT4G30490, HCF136, AT5G41761, AT1G27461, EMB2766,
scpl1, AT1G52680, AT1G05805, FER2, CNX3, ATATH8, RIC3, FKBP13, AAH, AT1G28830, CIPK9, ERD15, AT2G30100, AT5G64980, AT2G41870, ALP, PFA-DSP3, AT5G54300, RAD4, PGIP2, NEK6, AT3G57890, AT3G63070, AtLEA4-1, AT5G02430,
AT2G45720, AT1G74730, PP2-A13, AT1G73980, AT2G38000, ANT1, AT3G06570, STY1, CKX5, CSN5B, AT5G25100, AT5G26010, AT5G48655, AT5G63630, LTI65, AT1G15800, AT3G03100, AT2G39851, AT5G03905, AT3G58440, AT3G56020, JAC1, AT5G53260, CXIP4, RBCS3B,
AT1G15165, SIP1, AT1G22600, RHL2, AT1G16290, AT5G40855, MSL2, AT4G18090, CLT1, AT3G05460, AT5G15950, A/N-InvA, IMPA-9, AT1G11960, AT4G11570, AT5G59990, AT1G32710, AT4G36820, ASIL2, AT5G42510, XTH6, AT2G24460, AT5G13140, Lhca5, AT3G05425,
AT1G43580, GolS3, AT2G40860, AT1G78150, AT4G33080, WIN2, MSH7, AT1G01240, SOL1, AT4G32285, AT2G15020, ATPC1, AT5G16470, ALB3, ZF2, PPD1, LCV2, AT2G19320, AT3G15420, AT4G22592, LFY, AT2G30700, AT1G30630, ARD4, APR1,
AT2G36200, AT1G79160, BGLU25, PMEPCRF, GAMMA CAL1, AT5G02660, AT5G24170, FIB, AT5G28060, OTP81, AT1G54200, ECIP1, AGC2-1, MYB34, AT5G64910, AT5G65166, AT5G17750, SSI2, IREG3, AT3G52830, MBD4, LHB1B1, AT3G15240, AT2G37780, MSRB1

Family: bZIP
Product: basic region/leucine zipper transcription factor 68
GEO sample: GSM1925809
